Gene list: eye photoreceptor cell differentiation (GO:0001754)
Species: Drosophila melanogaster
Database: FlyEnrichr library GO Biological Process GeneRIF
Set type: genes linked to the term through PubMed papers that mention both

Genes (17):
- ato (atonal)
- crb (crumbs)
- dpp (decapentaplegic)
- Egfr (Epidermal growth factor receptor)
- fra (frazzled)
- gl (glass)
- Mcm10 (Minichromosome maintenance 10)
- Mp (Multiplexin)
- Myc (Myc)
- N (Notch)
- net (net)
- par-1 (par-1)
- Pph13 (PvuII-PstI homology 13)
- sev (sevenless)
- Su(var)205 (Suppressor of variegation 205)
- tau (tau)
- Usp5 (Ubiquitin specific protease 5)
